# cldn2

Organism: Homo sapiens
Source: Harmonizome dataset GeneRIF Biological Term Annotations
Set type: biological term
Association: gene-biological term associations from literature-supported statements describing functions of genes
Measurement: association by literature curation

claudin 2. This gene product belongs to the claudin protein family whose members have been identified as major integral membrane proteins localized exclusively at tight junctions. Claudins are expressed in an organ-specific manner and regulate tissue-specific physiologic properties of tight junctions. This protein is expressed in the intestine. Alternatively spliced transcript variants with different 5' untranslated region have been found for this gene.[provided by RefSeq, Jan 2010] (NCBI Entrez Gene Database, 9075)

Genes (5):
PRSS2, CLDN2, RPS6KA6, PRSS1, RBBP7
